COPD exacerbation
Homo sapiens, Enrichr library DisGeNET

Set type: genes associated with a disease
Resource: https://www.disgenet.org

Genes (9):
ADRB2, SERPINA1, IL17D, KLRC4-KLRK1, MYDGF, KLRK1, IL10, IL27, SIGLEC14
